SW1710
Homo sapiens, Harmonizome dataset CCLE Cell Line Gene CNV Profiles

disease: carcinoma, transitional cell (Cell Line Ontology, CLO_0009213)

Set type: cell line
Association: gene-cell line associations by copy number variation of gene across cell lines
Measurement: copy number variation by microarray

High copy number (51):
- CDK5RAP2 (CDK5 regulatory subunit associated protein 2)
- USP17L30 (ubiquitin specific peptidase 17 like family member 30)
- USP17L15 (ubiquitin specific peptidase 17 like family member 15)
- USP17L17 (ubiquitin specific peptidase 17 like family member 17)
- USP17L19 (ubiquitin specific peptidase 17 like family member 19)
- USP17L5 (ubiquitin specific peptidase 17 like family member 5)
- USP17L29 (ubiquitin specific peptidase 17 like family member 29)
- USP17L26 (ubiquitin specific peptidase 17 like family member 26)
- USP17L27 (ubiquitin specific peptidase 17 like family member 27)
- USP17L24 (ubiquitin specific peptidase 17 like family member 24)
- USP17L25 (ubiquitin specific peptidase 17 like family member 25)
- USP17L13 (ubiquitin specific peptidase 17 like family member 13)
- USP17L20 (ubiquitin specific peptidase 17 like family member 20)
- USP17L6P (ubiquitin specific peptidase 17 like family member 6, pseudogene)
- USP17L9P (ubiquitin specific peptidase 17 like family member 9, pseudogene)
- USP17L18 (ubiquitin specific peptidase 17 like family member 18)
- USP17L10 (ubiquitin specific peptidase 17 like family member 10)
- USP17L11 (ubiquitin specific peptidase 17 like family member 11)
- USP17L12 (ubiquitin specific peptidase 17 like family member 12)
- USP17L21 (ubiquitin specific peptidase 17 like family member 21)
- USP17L28 (ubiquitin specific peptidase 17 like family member 28)
- USP17L22 (ubiquitin specific peptidase 17 like family member 22)
- LOC729737 (uncharacterized LOC729737)
- DEFB131A (defensin beta 131A)
- PPP1R2 (protein phosphatase 1 regulatory inhibitor subunit 2)
- GSTA2 (glutathione S-transferase alpha 2)
- DCBLD2 (discoidin, CUB and LCCL domain containing 2)
- SFTPA1 (surfactant protein A1)
- PADI3 (peptidyl arginine deiminase 3)
- GNB1 (G protein subunit beta 1)
- GSTT4 (glutathione S-transferase theta 4)
- HIP1 (huntingtin interacting protein 1)
- NCOA7 (nuclear receptor coactivator 7)
- ZFTRAF1 (zinc finger TRAF-type and ring finger containing 1)
- FAM86B1 (family with sequence similarity 86 member B1 (gene/pseudogene))
- USH2A (usherin)
- IFT22 (intraflagellar transport 22)
- FAM90A2P (family with sequence similarity 90 member A2, pseudogene)
- LILRB3 (leukocyte immunoglobulin like receptor B3)
- ZNF705D (zinc finger protein 705D)
- LOC392196 (ubiquitin specific peptidase 17 like family member 2 pseudogene)
- LILRA6 (leukocyte immunoglobulin like receptor A6)
- USP17L7 (ubiquitin specific peptidase 17 like family member 7)
- USP17L2 (ubiquitin specific peptidase 17 like family member 2)
- FAM66D (family with sequence similarity 66 member D)
- DEFB130A (defensin beta 130A)
- LOC100133267
- ANKRD30BL (ankyrin repeat domain 30B like)
- MIR663B (microRNA 663b)
- NOTCH2 (notch receptor 2)
- OCM2 (oncomodulin 2)

Low copy number (639):
EBF2, PELI2, TEX26, HHIPL1, PARP2, BUD13, DZIP1, ELK2AP, NBPF4, NOP9, LOC285692, SPEF2, DHRS1, CIMIP6, B3GLCT, PNMA2, CHRNA2, TRIM35, PRAMEF1, MID1, MGST1, TTC7B, SYT2, CT45A5, NRXN3,
PTK2B, ADRA1A, PPP2R2A, MIR181A1HG, STS, ADGRG7, TEAD4, DPYSL2, BNIP3L, DHRS4L1, ZMAT4, CPNE6, NRL, FITM1, EMC9, PSME2, PSME1, DCAF11, PCK2, BAIAP2L1, NR1H4, CARMIL3, RNF31, TINF2, TM9SF1,
NEDD8, IRF9, REC8, MDP1, NEDD8-MDP1, TSSK4, CHMP4A, GMPR2, IPO4, RABGGTA, TGM1, CNBD1, AADAC, STMN4, HLA-DQB1, PALM2AKAP2, CPSF1, GNRH1, POTEM, SLC39A4, KCTD9, CDCA2, PRAMEF11, DOCK5, PKD1L2,
KIAA0586, DACT1, TIMM9, TOMM20L, PSMA3, L3HYPDH, GPR135, DHRS7, RBMY3AP, THSD7B, TRMT61A, CKB, BAG5, COA8, EIF5, SNORA28, ZFYVE21, SIX1, XRCC3, KLC1, RD3L, ARID4A, ACTR10, SIX6, C14orf39,
JKAMP, CCDC175, ANKRD9, MIR4309, C14orf180, TMEM179, ATP5MJ, CCDC198, NAA30, AP5M1, LIMS1, LINC00605, TNFAIP2, PCNX4, PARD3, PPP1R13B-DT, ACOT6, PNMA1, SIX4, DNAL1, ACOT4, EID3, TXNRD1, TRMT5, FCF1,
PROX2, PPP1R13B, PSMA3-AS1, AREL1, DLST, RPS6KL1, YLPM1, TDRD9, CDC50B, FOS, OR11H2, PGF, LINC01220, TMED10, NEK9, JDP2, ZNF410, ENTPD5, PTGR2, ISCA2, NPC2, MIR4709, MOK, NUMB, ZNF839,
CINP, PPM1A, PSEN1, PPP2R5C, MIR4710, VESTAR, INF2, SIVA1, ADSS1, ZBTB42, AKT1, TMEM260, MLH3, EIF2B2, ZC2HC1C, ACYP1, ADAM20, EXOC5, RIOX1, CPNE4, MARK3, EXOC3L4, LINC00239, OTX2, TMEM253,
ALDH6A1, BBOF1, MIR203B, ASPG, KIF26A, MIR203A, MIR1247, DIO3OS, DIO3, LINC00641, SLC38A6, GPATCH2L, MIR4505, ADAM20P1, MIR4707, AJUBA, C14orf93, HAUS4, PRMT5, RBM23, TMEM121, GPR68, WDR20, HSP90AA1, TECPR2,
DCAF4, OR5AU1, TEDC1, CRIP1, CRIP2, CEP170B, PLD4, MTA1, AHNAK2, TEX22, GPR132, CDCA4, MED6, LOC145474, ARMH4, SLC7A7, LOC649330, HNRNPCL1, OR4K1, TC2N, CATSPERB, ACOT2, IRF2BPL, CIPC, SGPP1,
WDR89, ZNF219, ARHGEF40, RNASE7, RNASE8, SLC39A2, NDRG2, TPPP2, MAP3K9, RBM25, VRTN, SYNDIG1L, CDH24, PSMB5, CEBPE, PSMB11, BTBD6, PACS2, ABCD4, VSX2, MMP14, MRPL52, ERH, MNAT1, SLC39A9,
RPGRIP1, TOX4, METTL3, SNORD8, RAB2B, PLEKHD1, SUPT16H, SNORD9, EXD2, OR10G3, TGFB3, SLC7A8, SALL2, LINC03033, OXA1L, SRSF5, SUSD6, LOC100289511, SLC10A1, ADAM21, CCDC177, COQ6, FAM161B, REM2, PPP1R3E,
BCL2L2-PABPN1, HOMEZ, BCL2L2, PABPN1, MIR208A, MYH7, OR4M1, MIR208B, SLC22A17, EFS, CMTM5, MYH6, IL25, RCOR1, NGDN, ZFYVE1, DAD1, OR4K14, NUDT14, JAG2, CLBA1, ARG2, PIGH, VTI1B, RDH11,
SNORD56B, AMN, PRAMEF2, SNORD113-1, SNORD113-2, MEG8, SNORD113-6, SNORD114-5, MIR432, MIR136, MIR431, SNORD113-9, SNORD113-5, MIR337, SNORD113-7, SNORD114-4, RTL1, MIR433, MIR665, SNORD114-6, SNORD114-1, SNORD114-2, SNORD114-3, MIR2392, MIR493,
MIR127, SNORD113-4, DLK1, OR4K15, SLC25A47, EML1, MTARC2, SNORA11B, DGLUCY, PPP4R3A, PIP4P1, APEX1, OSGEP, KLHL33, NDUFB1, CPSF2, ATXN3, PNP, RNASE10, RNASE12, TEP1, RNASE1, RNASE6, METTL17, EDDM3B,
OR4K2, SLC25A29, MIR345, EDDM3A, ACIN1, EIF2S1, PLEK2, BRF1, ERG28, GOLGA5, SLIRP, SLIRP-OT1, ALKBH1, SPTLC2, SNW1, RNASE2, IFT43, LRRC74A, VASH1, ADAM21P1, COX16, SYNJ2BP, OR4K17, OR11H4, OR4N5,
TTC5, RPPH1, SNORD126, CCNB1IP1, OR11H6, OR11G2, OR4K13, HNRNPC, KDM4C, BEGAIN, NOXRED1, MIR1260A, NGB, TTC9, SNORD114-28, SNORD114-27, SNORD114-31, SNORD114-30, MIR379, MIR380, SNORD114-29, MIR411, MIR299, OR6S1, SNORD114-16,
SNORD114-19, SNORD114-14, SNORD114-7, SNORD114-11, SNORD114-8, SNORD114-17, SNORD114-9, SNORD114-12, SNORD114-10, SNORD114-18, SNORD114-15, SNORD114-13, PCNX1, MIR770, MEG3, FLVCR2, WARS1, DEGS2, EVL, TEX21P, ZDHHC22, OR4K5, TRIP11, RNASE9, PPP2R5E,
RNASE11, OR4Q3, COX8C, LYSET, MOAP1, GON7, UBR7, YY1, CHGA, ITPK1-AS1, PAPLN, ATP6V1D, HIF1A-AS2, ESRRB, ANGEL1, MIR376B, MIR654, MIR376A1, MIR1185-2, MIR376A2, MIR381, MIR376C, MIR543, MIR494, MIR1185-1,
MIR1193, MIR300, MIR487B, MIR539, MIR889, MIR495, MIR1197, MIR329-1, MIR329-2, MIR758, MIR323A, SYNJ2BP-COX16, AP1G2, ZFHX2, THTPA, JPH4, LRP10, DHRS2, RNASE3, LINC00523, RDH12, GSTZ1, TMED8, SAMD15, POMT2,
VIPAS39, AHSA1, SNORD114-22, SNORD114-26, SNORD114-24, SNORD114-21, SNORD114-23, SNORD114-25, SNORD114-20, IFI27L2, GPX2, CHURC1, RAB15, MIR4706, FNTB, LOC100506321, CHURC1-FNTB, AKAP5, ZBTB25, CDC42BPB, HSPA2, ZBTB1, PPP1R36, ISM2, SERTAD4BP,
MTHFD1, RHOJ, NUTM2A-AS1, RTN1, BTBD7, LGMN, C14orf119, GSKIP, MAX, ATG2B, PPP4R4, SERPINA10, ZFP36L1, DCAF5, MIR496, MIR154, MIR377, MIR487A, MIR134, MIR412, MIR410, MIR485, MIR656, MIR382, MIR369,
MIR541, MIR409, MIR323B, MIR668, MIR655, OR10G2, CHD8, IFI27L1, IFI27, ABHD4, MAVS, WDR25, FAM181A, FAM181A-AS1, OR4E2, MIR4708, FUT8-AS1, RNASE4, ANG, CCDC197, OTX2-AS1, BATF, CYP46A1, TCL1B, TCL6,
TCL1A, SERPINA12, SERPINA13P, SERPINA5, SERPINA4, SERPINA11, SERPINA9, SYNE3, GLRX5, SNHG10, SCARNA13, RNASE2CP, PAPOLA, AK7, RPS6KA5, ZFYVE26, RNASE13, LRR1, RPS29, MGAT2, RPL36AL, DNAAF2, DHRS4-AS1, GPHB5, GALNT16,
MIR3173, DICER1, DDX24, OTUB2, SERPINA1, MEG9, LTBP2, SLC8A3, FBLN5, DYNC1H1, SLC24A4, LINC01599, VCPKMT, NEMF, ARF6, KLHDC2, CCDC196, PLEKHG3, SERPINA3, SYT16, SNAPC1, TTTY20, TSPY8, TSPY1, LRMDA,
SERPINA6, KLHDC1, POLE2, SLC35F4, OR4L1, ESR2, TMEM229B, SPTB, LINC01588, GARIN2, SIPA1L1, SYNE2, GSC, TMX1, LINC00640, PRIMA1, L2HGDH, DAAM1, FAM197Y2, FAM197Y5, SOS2, LINC01550, FERMT2, SMOC1, SETD3,
DISP1, DICER1-AS1, PALS1, DMAC2L, CDKL1, UNC79, ABHD12B, C14orf132, PTGER2, PTGDR, TXNDC16, GNPNAT1, PLEKHH1, TMEM63C
